Gene set: TMCO1-AS1
Species: Homo sapiens
Database: Enrichr library lncHUB lncRNA Co-Expression
Set type: genes whose expression correlates most with the named gene across public RNA-seq samples
Resource: https://amp.pharm.mssm.edu/lnchub/

Genes (100):
ACBD6 AHCTF1 ANGEL2 ARV1 BCDIN3D BOLA1 C11orf71 C20orf144 C2orf68 CATSPERE CLK2 COG2 COX20 DARS2 DCAF8 DDX59 DEDD DET1 DNAH14 DNAJC19 DUSP28 EPM2AIP1 FAM20B FAM218A FIRRM
GATAD2B GON4L GPHRA GPHRB H2BC21 H4C14 H4C15 HAX1 IFT70A IFT70B INTS3 KHDC4 KLHL12 LCMT2 LEKR1 LENEP LTAP1 LYSMD1 METTL18 METTL25B MRPL24 MRPS14 NIT1 ODR4 OSGEPL1
PEX19 PGBD4 PIGC PIGM PIP5K1A POGK POGZ PPOX PPP1R3E PRCC PRUNE1 PYGO2 RCOR3 RPRD2 SCAMP3 SCYL3 SDHC SETDB1 SMG7 SNAPIN SWT1 TADA1 TARS2 THEM4 TIGD1
TMCO1 TRAM1L1 TRIM45 TRMT1L TSNAX TTC14 TTC32 UBAP2L USP21 WDR5B WDR88 YY1AP1 ZBED8 ZBTB26 ZBTB37 ZKSCAN3 ZNF345 ZNF529 ZNF546 ZNF568 ZNF594 ZNF599 ZNF687 ZNF717 ZNF829
